Phenotype: mononucleate vegetative cell with mislocalized nucleus
Species: Schizosaccharomyces pombe
Database: PomBase single-locus phenotype annotations
Description: A cell phenotype in which a cell has one nucleus that is not in the normal location.
Identifier: FYPO:0006339
Synonyms: lethal; mononucleate vegetative cell with mislocalized nucleus; mononucleate cell with abnormal nucleus location; mononucleate cell with abnormal nucleus position; mononucleate cell with asymmetrically localized nucleus; mononucleate cell with displaced nucleus; mononucleate cell with mislocalised nucleus
Parent terms: is a mononucleate vegetative cell; is a mislocalized nucleus
Child terms with annotated genes: inviable elongated mononucleate vegetative cell with mislocalized nucleus (5); septated mononucleate vegetative cell with mislocalized nucleus and anucleate compartment (9)

Genes whose perturbation gives this phenotype (5):
- imp1 (importin alpha family nuclear import signal receptor adaptor Imp1): imp1delta (deletion, cell growth assay) PMID:15937127
- cut9 (anaphase-promoting complex TPR lobe subcomplex subunit Cut9/Apc6): cut9-665 (amino_acid_mutation, Not assayed or wild type, microscopy) PMID:33506191
- cut7 (kinesin-5 family plus-end directed microtubule motor, bimC subfamily Cut7): cut7-22 (amino_acid_mutation, Not assayed or wild type, microscopy) PMID:33506191; cut7-21 (amino_acid_mutation, Not assayed or wild type, microscopy) PMID:33506191; cut7-446 (amino_acid_mutation, Not assayed or wild type, microscopy) PMID:33506191; 1 more
- nda3 (beta-1 tubulin): nda3-1828 (unknown, Not assayed or wild type, microscopy) PMID:33506191
- nuc2 (anaphase-promoting complex TPR lobe subcomplex subunit Apc3): nuc2-663 (amino_acid_mutation, Not assayed or wild type, microscopy) PMID:33506191

Further genes annotated to more specific terms (11):
alp4 byr4 cdc16 cdc2 cdc31 cka1 cut12 cut2 dis1 pol1 top3
